Organism: Gallus gallus
Source: Gene Ontology annotations
Aspect: biological process
Evidence codes: IMP mutant phenotype

Genes annotated directly (1):
- TMEM182 (transmembrane protein 182): involved in, IMP PMID:34427057

Further genes annotated to more specific terms (2):
- CD81 (CD81 molecule)
- CD9 (CD9 molecule)

GO term: myotube differentiation involved in skeletal muscle regeneration
The process in which a relatively unspecialized cell acquires specialized features of a myotube cell. Myotube differentiation starts with myoblast fusion and the appearance of specific cell markers (this is the cell development step). Then individual myotubes can fuse to form bigger myotubes and start to contract. This process occurs as part of the process of skeletal muscle regeneration. Myotubes are multinucleated cells that are formed when proliferating myoblasts exit the cell cycle, differentiate and fuse.
Identifier: GO:0014908
Parent terms: is a myotube differentiation; part of skeletal muscle tissue regeneration
Child terms with annotated genes: myoblast fusion involved in skeletal muscle regeneration (2); myotube cell development involved in skeletal muscle regeneration (1)
